Disease: autosomal dominant nonsyndromic deafness 12
Species: Mus musculus
Database: Alliance of Genome Resources disease annotations
Description: An autosomal dominant nonsyndromic deafness that is characterized by prelingual onset and mid-frequency hearing loss and has material basis in mutation in the TECTA gene on chromosome 11q23.
Identifier: DOID:0110544
Synonyms: autosomal dominant deafness 12; autosomal dominant deafness 8; autosomal dominant deafness 8/12; AUTOSOMAL DOMINANT NONSYNDROMIC HEARING LOSS 12; DFNA12; DFNA8
Parent terms: is a autosomal dominant nonsyndromic deafness
Evidence codes: IEA electronic annotation; TAS traceable author statement

Associated genes (1):
- Tecta (tectorin alpha): implicated, TAS (Tecta<tm4.1Gpr>) PMID:24363064; TAS (Tecta<tm5.1Gpr>) PMID:24363064; TAS (Tecta<tm3.1Gpr>) PMID:24363064; 1 more | implicated via orthology, IEA based on TECTA (Hsa)
